microRNA set: TLR6
Species: Homo sapiens
Database: miEAA, miRTarBase mature

microRNAs (22):
- hsa-miR-3185
- hsa-miR-3611
- hsa-miR-23c
- hsa-miR-2681-5p
- hsa-miR-4755-3p
- hsa-miR-130a-5p
- hsa-miR-6131
- hsa-miR-6821-3p
- hsa-miR-6790-3p
- hsa-miR-23b-3p
- hsa-miR-501-5p
- hsa-miR-1245a
- hsa-miR-640
- hsa-miR-6843-3p
- hsa-miR-6848-3p
- hsa-miR-95-5p
- hsa-miR-23a-3p
- hsa-miR-6513-3p
- hsa-miR-3663-5p
- hsa-miR-378a-5p
- hsa-miR-7153-3p
- hsa-miR-8079
